GOBP_INOSITOL_PHOSPHATE_BIOSYNTHETIC_PROCESS
Homo sapiens, MSigDB 2026.2.Hs, GO biological process

inositol phosphate biosynthetic process

Exact source: GO:0032958

Members (23):
- ADCYAP1R1 (ADCYAP receptor type I)
- AVPR1B (arginine vasopressin receptor 1B)
- CD244 (CD244 molecule)
- GPER1 (G protein-coupled estrogen receptor 1)
- IP6K1 (inositol hexakisphosphate kinase 1)
- IP6K2 (inositol hexakisphosphate kinase 2)
- IP6K3 (inositol hexakisphosphate kinase 3)
- IPMK (inositol polyphosphate multikinase)
- IPPK (inositol-pentakisphosphate 2-kinase)
- ITPKA (inositol-trisphosphate 3-kinase A)
- ITPKB (inositol-trisphosphate 3-kinase B)
- ITPKC (inositol-trisphosphate 3-kinase C)
- LHCGR (luteinizing hormone/choriogonadotropin receptor)
- NTSR1 (neurotensin receptor 1)
- P2RY1 (purinergic receptor P2Y1)
- P2RY6 (pyrimidinergic receptor P2Y6)
- PLEK (pleckstrin)
- PPIP5K1 (diphosphoinositol pentakisphosphate kinase 1)
- PPIP5K2 (diphosphoinositol pentakisphosphate kinase 2)
- PTH (parathyroid hormone)
- PTH1R (parathyroid hormone 1 receptor)
- SCP2 (sterol carrier protein 2)
- SNCA (synuclein alpha)
